GO term: class I DNA-(apurinic or apyrimidinic site) endonuclease activity
Species: Candidozyma auris
Database: Gene Ontology annotations
Description: Catalysis of the cleavage of an AP site 3' of the baseless site by a beta-lyase mechanism, leaving an unsaturated aldehyde, termed a 3'-(4-hydroxy-5-phospho-2-pentenal) residue, and a 5'-phosphate.
Identifier: GO:0140078
Synonyms: AP site-DNA 5'-phosphomonoester-lyase activity; class I DNA-(apurinic or apyrimidinic site) lyase activity; DNA-(apurinic or apyrimidinic site) 5'-phosphomonoester-lyase activity; DNA-(apurinic or apyrimidinic site) lyase activity
Parent terms: is a DNA-(apurinic or apyrimidinic site) endonuclease activity; is a carbon-oxygen lyase activity
Aspect: molecular function
Evidence codes: IEA electronic annotation

Genes annotated directly (1):
- B9J08_002890: enables, IEA
